Organism: Homo sapiens
Source: Harmonizome dataset CTD Gene-Chemical Interactions
Set type: chemical
Association: gene-chemical associations by manual literature curation
Measurement: association by literature curation

Genes (9):
- FSHB (follicle stimulating hormone subunit beta)
- CRH (corticotropin releasing hormone)
- OPRK1 (opioid receptor kappa 1)
- NOS2 (nitric oxide synthase 2)
- LHB (luteinizing hormone subunit beta)
- TNF (tumor necrosis factor)
- OPRD1 (opioid receptor delta 1)
- SLC6A3 (solute carrier family 6 member 3)
- OPRM1 (opioid receptor mu 1)

Set: Naltrexone
An organic heteropentacyclic compound that is 4,5-epoxymorphinan-6-one substituted by a cyclopropylmethyl group at position 17 and hydroxy groups at positions 3 and 14. A mu-opioid receptor antagonist, it is used to treat alcohol dependence. (Chemical Entities of Biological Interest Ontology, CHEBI_7465)
Link: http://ctdbase.org/detail.go?type=chem&acc=D009271
